Organism: Homo sapiens
Source: Gene Ontology annotations
Aspect: molecular function
Evidence codes: IBA biological aspect of ancestor; IDA direct assay; IEA electronic annotation

Genes annotated directly (3):
- RNLS (renalase, FAD dependent amine oxidase): enables, IDA PMID:23964689; IDA PMID:25531177; IEA; IBA
- AIFM1 (apoptosis inducing factor mitochondria associated 1): enables, IDA PMID:23217327; IDA PMID:27178839
- AIFM3 (AIF family member 3): enables, IBA

Genes annotated directly: enables, IEA (7):
MIOX, MT-ND4L, NDOR1, NDUFS1, NDUFS2, NDUFS3, NDUFS8

Further genes annotated to more specific terms (82):
- NDUFS4
- NDUFV2
- NDUFA7
- CYB5R4 (cytochrome b5 reductase 4)
- NDUFA8
- NDUFB3
- NDUFC2
- CBR1 (carbonyl reductase 1)
- CYB5R5 (cytochrome b5 reductase 5 (putative))
- POR
- FMO5 (flavin containing dimethylaniline monoxygenase 5)
- MTRR (5-methyltetrahydrofolate-homocysteine methyltransferase reductase)
- NDUFB2
- NDUFC1
- ENOX1 (ecto-NOX disulfide-thiol exchanger 1)
- TXNRD1 (thioredoxin reductase 1)
- NDUFB8
- MT-ND6 (mitochondrially encoded NADH dehydrogenase 6)
- DCXR (dicarbonyl and L-xylulose reductase)
- AKR1C2 (aldo-keto reductase family 1 member C2)
- CBR4 (carbonyl reductase 4)
- NDUFA6
- NOX4 (NADPH oxidase 4)
- TP53I3 (tumor protein p53 inducible protein 3)
- NDUFB7
- CYB5R1 (cytochrome b5 reductase 1)
- NOS3 (nitric oxide synthase 3)
- AKR1C3 (aldo-keto reductase family 1 member C3)
- NDUFB6
- NDUFV3
- NDUFV1
- NCF1 (neutrophil cytosolic factor 1)
- ALDH7A1 (aldehyde dehydrogenase 7 family member A1)
- NDUFA12
- NDUFS6
- CYBB (cytochrome b-245 beta chain)
- NDUFB5
- AKR1C4 (aldo-keto reductase family 1 member C4)
- NCF2 (neutrophil cytosolic factor 2)
- MT-ND1 (mitochondrially encoded NADH dehydrogenase 1)
- NOX1 (NADPH oxidase 1)
- PYROXD1
- VAT1L (vesicle amine transport 1 like)
- NDUFA2
- NNT (nicotinamide nucleotide transhydrogenase)
- VAT1 (vesicle amine transport 1)
- CRYZ (crystallin zeta)
- NOX3 (NADPH oxidase 3)
- DHRS4 (dehydrogenase/reductase 4)
- NQO2 (N-ribosyldihydronicotinamide:quinone dehydrogenase 2)
- AMBP (alpha-1-microglobulin/bikunin precursor)
- NQO1 (NAD(P)H quinone dehydrogenase 1)
- NDUFA5
- RTN4IP1 (reticulon 4 interacting protein 1)
- NOX5 (NADPH oxidase 5)
- KMO (kynurenine 3-monooxygenase)
- NDUFA10
- NDUFB4
- AKR1C1 (aldo-keto reductase family 1 member C1)
- NDUFS7
- DUOX2 (dual oxidase 2)
- MICAL2 (microtubule associated monooxygenase, calponin and LIM domain containing 2)
- NDUFA1
- CYB5R3 (cytochrome b5 reductase 3)
- CYBA (cytochrome b-245 alpha chain)
- CBR3 (carbonyl reductase 3)
- AIFM2 (AIF family member 2, ferroptosis suppressor)
- MT-ND4 (mitochondrially encoded NADH dehydrogenase 4)
- DUOX1 (dual oxidase 1)
- ADH4 (alcohol dehydrogenase 4 (class II), pi polypeptide)
- CYB5R2 (cytochrome b5 reductase 2)
- NDUFB9
- COXFA4 (cytochrome c oxidase associated subunit FA4)
- MT-ND3 (mitochondrially encoded NADH dehydrogenase 3)
- NDUFS5
- NDUFA3
- MT-ND2 (mitochondrially encoded NADH dehydrogenase 2)
- NDUFB1
- NDUFA9
- MT-ND5 (mitochondrially encoded NADH dehydrogenase 5)
- NDUFB10
- MICAL1 (microtubule associated monooxygenase, calponin and LIM domain containing 1)

GO term: oxidoreductase activity, acting on NAD(P)H
Catalysis of an oxidation-reduction (redox) reaction in which NADH or NADPH acts as a hydrogen or electron donor and reduces a hydrogen or electron acceptor.
Identifier: GO:0016651
Parent terms: is a oxidoreductase activity
Child terms with annotated genes: NADH dehydrogenase activity (48); NADPH dehydrogenase activity (12); oxidoreductase activity, acting on NAD(P)H as acceptor (1); oxidoreductase activity, acting on NAD(P)H, heme protein as acceptor (10); oxidoreductase activity, acting on NAD(P)H, quinone or similar compound as acceptor (60); oxidoreductase activity, acting on NAD(P)H, oxygen as acceptor (18); methylselenol reductase activity (1); methylseleninic acid reductase activity (1)
